Organism: Homo sapiens
Source: MSigDB 2026.2.Hs, GO biological process

Members (46):
ABI3 AKT1 ARHGAP24 ARHGAP44 CCL21 CCP110 CDK10 CEP128 CEP97 CFL1 EVI5L EVL GDI2 HRG KANK1 KATNIP KIF24 LIMA1 LIMK2 LPAR1 LRRK2 LUZP1 MAP4 MARCHF7 MIR196A1
MIR214 MPHOSPH9 NRXN1 ODF2L PFN2 PLXNB3 PRKCD RAB10 RAB3IP RAP1GAP SLIT2 SRGAP2C STAP1 TACSTD2 TBC1D30 TBC1D7 TCHP TESK1 TRIM32 WDR44 YAP1

Gene list: GOBP_NEGATIVE_REGULATION_OF_PLASMA_MEMBRANE_BOUNDED_CELL_PROJECTION_ASSEMBLY
negative regulation of plasma membrane bounded cell projection assembly
Exact source: GO:0120033
